Organism: Rattus norvegicus
Source: Rat Genome Database disease ontology annotations
Evidence codes: ISO sequence orthology

Genes annotated directly (4):
- Dvl1 (dishevelled segment polarity protein 1): ISO from ClinVar PMID:25741868
- Dvl3 (dishevelled segment polarity protein 3): ISO from ClinVar PMID:25741868
- Fzd2 (frizzled class receptor 2): ISO from ClinVar PMID:29276006
- Wnt5a (Wnt family member 5A): ISO from OMIM; ISO from ClinVar PMID:16602827

Disease: autosomal dominant Robinow syndrome 1
A Robinow syndrome characterized by autosomal dominant inheritance of dysmorphic features resembling a fetal face, mesomelic limb shortening, hypoplastic external genitalia in males, and renal and vertebral anomalies that has material basis in heterozygous mutation in the WNT5A gene on chromosome 3p.
Identifier: DOID:0060766
Synonyms: DRS1; WNT5A-related condition
Parent terms: is a autosomal dominant disease; is a Robinow syndrome
